Disease: white sponge nevus
Species: Homo sapiens
Database: Alliance of Genome Resources disease annotations
Description: A skin disease characterized by a defect in the normal process of keratinization of the mucosa.
Identifier: DOID:0050448
Synonyms: hereditary mucosal leukokeratoses; hereditary mucosal leukokeratosis; white sponge nevus of Cannon
Parent terms: is a Genetic Skin Diseases
Child terms with annotated genes: white sponge nevus 1 (1); white sponge nevus 2 (1)
Evidence codes: IEA electronic annotation

Associated genes (2):
- KRT13 (keratin 13): implicated via orthology, IEA based on Krt13 (Mmu)
- KRT4 (keratin 4): implicated via orthology, IEA based on Krt4 (Mmu)
